Gene list: MG(0:0/22:4(7Z,10Z,13Z,16Z)/0:0)
Species: Homo sapiens
Database: Harmonizome dataset HMDB Metabolites of Enzymes
Link: http://www.hmdb.ca/metabolites/HMDB11554
Set type: metabolite
Association: protein-metabolite associations by manual literature curation
Measurement: association by literature curation

Genes (8):
ACP6 AGK ENPP6 LIPE MGLL MOGAT1 MOGAT2 MOGAT3
